Organism: Bos taurus
Source: Gene Ontology annotations
Aspect: biological process
Evidence codes: IEA electronic annotation; ISS sequence or structural similarity

Genes annotated directly (4):
- TIA1 (TIA1 cytotoxic granule associated RNA binding protein): involved in, IEA
- DCP1A (decapping mRNA 1A): involved in, IEA
- PAK1 (p21 (RAC1) activated kinase 1): involved in, ISS
- DHX9 (DExH-box helicase 9): involved in, IEA

GO term: protein localization to cytoplasmic stress granule
A process in which a protein is transported to, or maintained in, a location within a cytoplasmic stress granule.
Identifier: GO:1903608
Synonyms: protein localisation in cytoplasmic stress granule; protein localisation to cytoplasmic stress granule; protein localization in cytoplasmic stress granule
Parent terms: is a protein localization to organelle
